Disease: severe combined immunodeficiency 104
Species: Mus musculus
Database: Alliance of Genome Resources disease annotations
Description: A severe combined immunodeficiency that is characterized by the onset of recurrent infections in early infancy and that has material basis in homozygous or compound heterozygous mutation in the interleukin-7 receptor gene (IL7R) on chromosome 5p13.
Identifier: DOID:0090014
Synonyms: autosomal recessive T cell-negative, B-cell negative, NK cell-positive SCID; autosomal recessive T cell-negative, B-cell positive, NK cell-positive SCID; IL-7R; IMD104; immunodeficiency 104; interleukin-7 receptor alpha deficiency
Parent terms: is a autosomal recessive disease; is a severe combined immunodeficiency
Evidence codes: IEA electronic annotation; TAS traceable author statement

Associated genes (3):
- Coro1a (coronin, actin binding protein 1A): implicated, TAS (Coro1a<tm1Achn>) PMID:18836449; TAS PMID:18836449; TAS (Coro1a<koy>) PMID:18836449; 1 more
- Jak3 (Janus kinase 3): implicated, TAS (Jak3<tm1Tks>) PMID:8777722; TAS (Jak3<tm1Ljb>) PMID:11034372
- Il7r (interleukin 7 receptor): implicated via orthology, IEA based on IL7R (Hsa)
